Organism: Rattus norvegicus
Source: Gene Ontology annotations
Aspect: biological process
Evidence codes: IEA electronic annotation; IMP mutant phenotype; ISO sequence orthology; TAS traceable author statement

Genes annotated directly (5):
- Ar (androgen receptor): involved in, IMP PMID:2341409; IEA
- Dmrt1 (doublesex and mab-3 related transcription factor 1): involved in, TAS PMID:11181532; IEA; ISO
- Mir455 (microRNA 455): acts upstream of or within, ISO | involved in, IEA
- Six4 (SIX homeobox 4): involved in, ISO
- Srd5a1 (steroid 5 alpha-reductase 1): involved in, TAS PMID:2476440

Genes annotated directly: acts upstream of or within, ISO (6):
Mir202, Fkbp4, Mir184, Dmrt3, Mir193a, Mir144

Further genes annotated to more specific terms (237):
Ace, Ace3, Acvr2a, Adam15, Adam1a, Adam1b, Adam2, Adam21, Adam24, Adam25, Adam26a, Adam29, Adam3, Adam30, Adam32, Adam34, Adam34l, Adam5, Adam6, Adgrg1, Adrm1, Ago4, Ahsg, Akap9, Akr1c3,
Amh, Amhr2, Arid4a, Arid4b, Arid5b, Asb1, Aspm, Atn1, Atrx, Axdnd1, Bax, Bcl2, Bcl2l1, Bcl2l11, Bcl2l2, Bik, Bmp5, Bmp6, Bmpr1a, Bok, Brip1, C18h18orf63, Cbl, Ccnd1, Ccno,
Cd2ap, Cited2, Col9a3, Crem, Crkl, Csmd1, Cst3, Ctnna1, Ctnnb1, Ctsl, Cyp11a1, Cyp17a1, Cyp19a1, Cyp1b1, Dhcr24, Dhh, Dnaaf11, Dnaaf3, Eif2s2, Ercc1, Esr1, Esr2, Fanca, Fance, Fdps,
Fer, Fgf10, Fgf8, Fgf9, Flna, Fndc3a, Fshb, Fshr, Fstl3, Gata1, Gata3, Gata4, Gata6, Gdnf, Gfra1, Gja1, Gmnc, Greb1l, Hmga2, Hmgb2, Hmgb2l1, Hmgb2l2, Hmgcs1, Hnrnpa1, Hnrnpa2b1,
Hnrnpk, Hoxa10, Hoxa11, Hoxa13, Hoxa9, Hoxd13, Hsd17b10, Hsd17b3, Hsd17b4, Hsd3b1, Hsd3b2, Icam1, Ing2, Inha, Inhba, Inhbb, Insl3, Insl6, Insr, Itgb1, Jag2, Jmjd1c, Kcne1, Kcnq1, Kdm3a,
Kdm5a, Kdr, Kif18a, Kit, Kitlg, Klhl10, Lepr, Lgr4, Lhcgr, Lhfpl2, Lhx9, Lrp2, Map7, Mas1, Mcidas, Met, Mfn1, Mfn2, Mgst1, Mmp14, Msh2, Nasp, Ncoa1, Ncoa2, Ncoa3,
Nhlh2, Nkx2-1, Nkx3-1, Nr0b1, Nr3c1, Nr5a1, Nr5a2, Ntrk1, Nudt1, Nup210l, Odad3, Patz1, Pdgfa, Pdgfb, Pdgfra, Pdgfrb, Pitx2, Plekha1, Prdx4, Prps1l1, Prps1l3, Rab13, Rad21l1, Rara, Rasa1,
Rbp4, Rec8, Ren, Rhobtb3, Rnase10, Rnf38, Rnf4, Ror2, Rrm1, Rxfp2, Safb2, Sdc1, Sf1, Sfrp1, Sfrp2, Sgms1, Sgpl1, Shh, Smad4, Smad5, Smad9, Sox2, Sox3, Sox8, Sox9,
Spata2, Spink2, Srd5a2, Sry, Sry3b2, Star, Stat5a, Stat5b, Sycp2, Tbc1d20, Tbx3, Tcf21, Tesc, Tex11, Tex15, Tex19.1, Tex19.2, Tfap2c, Tfpt, Tgfb2, Tgfbr1, Tlr3, Tlr5, Tlr9, Tmf1,
Tnfrsf10b, Tnfsf10, Ubb, Utf1, Wdr48, Wnt2b, Wnt4, Wnt5a, Wnt9b, Wt1, Ybx3, Zfp42

GO term: male sex differentiation
The establishment of the sex of a male organism by physical differentiation.
Identifier: GO:0046661
Parent terms: is a sex differentiation; part of multicellular organism development
Child terms with annotated genes: Mullerian duct regression (4); male genitalia development (25); development of animal secondary male sexual characteristics (3); development of primary male sexual characteristics (217); male anatomical structure morphogenesis (5)
